Disease: Adenocarcinoma of prostate
Species: Homo sapiens
Database: DisGeNET, curated associations
UMLS: C0007112
Class: Neoplastic Process

Associated genes (20):
- AR (androgen receptor): score 0.60; CGI; 0 papers
- PTEN (phosphatase and tensin homolog): score 0.48; CGI; 0 papers
- BRAF (B-Raf proto-oncogene, serine/threonine kinase): score 0.43; CGI; 0 papers
- SPOP (speckle type BTB/POZ protein): score 0.42; CGI; 0 papers
- AKT1 (AKT serine/threonine kinase 1): score 0.34; CGI; 0 papers
- EGFR (epidermal growth factor receptor): score 0.32; CGI; 0 papers
- MYC (MYC proto-oncogene, bHLH transcription factor): score 0.32; CGI; 0 papers
- KLF6 (KLF transcription factor 6): score 0.31; CGI; 0 papers
- ATM (ATM serine/threonine kinase): score 0.30; CGI; 0 papers
- BRCA1 (BRCA1 DNA repair associated): score 0.30; CGI; 0 papers
- BRCA2 (BRCA2 DNA repair associated): score 0.30; CGI; 0 papers
- EPHB2 (EPH receptor B2): score 0.30; CGI; 0 papers
- FANCA (FA complementation group A): score 0.30; CGI; 0 papers
- HDAC2 (histone deacetylase 2): score 0.30; CGI; 0 papers
- FOXA1 (forkhead box A1): score 0.30; CGI; 0 papers
- AURKA (aurora kinase A): score 0.30; CGI; 0 papers
- AXIN1 (axin 1): score 0.30; CGI; 0 papers
- MAD1L1 (mitotic arrest deficient 1 like 1): score 0.30; CGI; 0 papers
- CHEK2 (checkpoint kinase 2): score 0.30; CGI; 0 papers
- PALB2 (partner and localizer of BRCA2): score 0.30; CGI; 0 papers
